ZNF584 (zinc finger protein 584)
Homo sapiens, ChEA3 tissue library, fibroblast

Content: genes co-expressed with the factor in samples of this tissue

Co-expressed genes (300):
CEP76, RASSF9, PNLIPP1, GMEB1, RAB6C, BEND2, PCDHB9, GRM1, TMEM168, KCNN1, PAICSP1, HCFC1R1, ZNF177, RP11-346C16.4, ACTG1P23, EID2B, IQANK1, SLC44A4, FAM197Y3, FAM197Y7, PAXIP1, PRR27, MIEF2, QTRT2, PYHIN1,
TLR10, FAM135A, AGO4, UBE2Q2P1, CXXC5, RP11-147I3.1, HMGB1P39, AC079753.4, CDH26, CNDP1, LYZ, RPL26P19, ACTA1, ACTR3C, SEPTIN7P9, DHRS7, SYNJ2BP, BDNF, ST20, PUDP, IL2RG, SLC25A33, RP11-153I24.5, ADAP2, NCR1,
TFEB, MTND2P12, MEFV, CCDC69, FAM78B, PCDHB13, LSM7, RP11-365F18.3, ZNF215, ACOXL, RPAP2, KLC4, AGBL4, HAUS3, POLR2J3, DISP2, RPL30P15, BORCS8, TNFSF14, SYDE2, ASB18, PABPC1P11, SNX20, IAPP, SNCG,
CCDC30, VSIG1, GRM6, SLC46A1, C2orf92, KICS2, ZNF347, MAP2K7, NDRG3, CSPP1, RP11-12M9.4, CXCR2, SPATA6L, TADA2B, GATD1, NME7, SH3BGRL3, RP11-346I3.2, CYP46A1, ZSCAN5A, MTND4P35, APOBEC3C, SLC8B1, NUDT16L1, NKX6-2,
AC105339.1, EMC4, CTD-2179L22.1, AC008686.1, TMPRSS11B, CTD-3088G3.8, EBPL, CYP4F11, CROCCP3, DRC12, LDB3, ZNF567, RPL30P14, HMGCL, IKZF3, NARF, IFITM2, ZNF430, TMEM192, SAG, YWHAQP5, UVSSA, FAM227B, ZNHIT1, FOXH1,
ZRANB3, TSC22D2, HEMK1, LAIR1, TMEM50B, GFOD2, SPATA21, CCDC38, MALSU1, RP11-331G2.6, HRK, ELOCP33, ZBTB8A, TIMM10, NMNAT1, ANKRD40, LRRC28, RASGRP4, TMEM41A, TOMM7, TBXA2R, CLN3, MAP4K5, FCRL5, PLPP2,
ONECUT3, MILR1, ASTN2, ABCC6, MYO18A, GALK2, MRPL36, MRPS15, GPX1P1, NFS1, GID4, PRELID2, CHMP4A, THG1L, TRAPPC5, TEPSIN, MT-CYB, TSLIG3C, PIDD1, SRP54-AS1, RPS13P2, INTS10, CCDC27, RHBDL2, ZNF556,
PSMD9, LAMTOR5, RNF214, NCF1B, BCL10, ABHD1, CACNG8, UBE2V2, MRPL22, PRAF2, HPSE, USE1, ATG9B, ACOT1, PTCHD1, AC063976.7, NDUFB8, RAB14, RPS6KA5, CCDC88B, L3MBTL1, PSMG3, FAM221A, RP11-640N20.8, GPR82,
SH2D3A, ZNF8, KCNA7, LRRD1, NOL9, SDHA, CRYBB2P1, CCNI2, PARK7, AZU1, SFT2D3, CUTA, CLEC16A, FBXO44, KLRD1, CCDC144CP, BHMT, MCTS1, SLC28A2, ORC4, ZNF716, RPS16, ZNF785, LCLAT1, SLC25A25,
SNAPC4, OAZ3, CEP295, BNIP3P28, AMD1P4, ATP5F1AP2, RP11-333E13.4, ZNF808, PDXDC2P, ZNF385A, ATP5MJ, COPS6, MPV17L, ZNF788P, SNRPC, TRUB2, TXNDC17, PSMB3, SPIB, AC111200.2, RD3, PSMB5, DNAH14, CCDC12, ELAPOR1,
TMEM147, ADGRE2, AS3MT, KIAA1671, S1PR2, S100A16, EIF4A3, CTC-281F24.3, RASGRP3, LAT2, PCDHA4, PSMD6, VRK3, ZNF706, OTOA, METTL2B, ZC3H10, CNKSR3, CDKAL1, DCDC1, CCDC122, SLC25A17, UPK3BL1, CYP1A2, KIF6,
TCF23, ATP5MC1, AC092933.4, GPN2, FAM216A, BPY2, BPY2B, BPY2C, IGKV2-19, ABHD11, HCAR1, CLDN9, AQP6, NDUFA13, RPS29P28, CEP41, RP11-754I20.1, IGHVII-60-1, IGHV3-29, TSPAN10, RP11-49K24.6, BOLA2B, MPV17, DEFB108D, ABHD17AP1
